lipoteichoic acid binding (GO:0070891)
Rattus norvegicus, miEAA, GO Annotations indirect mature

microRNAs (2):
- rno-miR-144-3p
- rno-miR-344b-1-3p
